Organism: Homo sapiens
Source: DSigDB
Evidence: kinase inhibitor profiling, Roche panel

Targets (5):
- BLK (BLK proto-oncogene, Src family tyrosine kinase): Ki 12.5893 nM
- FLT3 (fms related receptor tyrosine kinase 3): Ki 3.16228 nM
- MINK1 (misshapen like kinase 1): Ki 10.0 nM
- PDGFRB (platelet derived growth factor receptor beta): Ki 6.30957 nM
- RET (ret proto-oncogene): Ki 5.01187 nM

Compound: 405169-16-6
